Organism: Homo sapiens
Source: miEAA, miRPathDB GO Biological process mature

microRNAs (7):
hsa-miR-126-3p, hsa-miR-128-1-5p, hsa-miR-128-2-5p, hsa-miR-153-3p, hsa-miR-199a-5p, hsa-miR-663a, hsa-miR-9-5p

microRNA set: regulation of synaptic plasticity
